# SCF ubiquitin ligase complex

Organism: Gallus gallus
Source: Gene Ontology annotations
Aspect: cellular component
Evidence codes: IBA biological aspect of ancestor; IEA electronic annotation; ISS sequence or structural similarity

A ubiquitin ligase complex in which a cullin from the Cul1 subfamily and a RING domain protein form the catalytic core; substrate specificity is conferred by a Skp1 adaptor and an F-box protein. SCF complexes are involved in targeting proteins for degradation by the proteasome. The best characterized complexes are those from yeast and mammals (with core subunits named Cdc53/Cul1, Rbx1/Hrt1/Roc1).

Genes annotated directly (3):
- ARIH1 (ariadne RBR E3 ubiquitin protein ligase 1): colocalizes with, IEA
- FBXO18 (F-box protein, helicase, 18): part of, IEA; ISS
- SKP1 (S-phase kinase-associated protein 1): part of, IEA; ISS

Genes annotated directly: part of, IBA (18):
TRAF7, FBXL8, FBXL18, CKS1B, FBXL16, POLL, FBXO39, SPSB1, CKS2, FBXL20, FBXO22, SPSB4, FBXO45, TMEM183A, FBXO42, CUL5, FBXL22, FBXO15

Genes annotated directly: part of, IEA (15):
CCNF, CUL1, FBXL5, FBXL7, FBXO11, FBXO3, FBXO46, FBXO7, FBXO9, FBXW5, FBXW7, FBXW8, KDM2B, RBX1, USP47

Genes annotated directly: part of, IBA; IEA (9):
- CACYBP (calcyclin binding protein)
- FBXL21 (F-box and leucine rich repeat protein 21)
- FBXL15 (F-box and leucine rich repeat protein 15)
- A0A8V0ZH27
- FBXO48 (F-box protein 48)
- FBXW11 (F-box and WD repeat domain containing 11)
- SKP2 (S-phase kinase associated protein 2)
- FBXO31 (F-box protein 31)
- FBXO2 (F-box protein 2)

Identifier: GO:0019005
Synonyms: CDL1 complex; CRL1 complex; Cul1-RING ubiquitin ligase complex; cullin-RING ligase 1; SCF complex; Skp1/Cul1/F-box protein complex
Parent terms: is a cullin-RING ubiquitin ligase complex
